Organism: Homo sapiens
Source: Rat Genome Database disease ontology annotations
Evidence codes: IAGP association of genotype and phenotype; ISS sequence or structural similarity

Genes annotated directly (1):
- BLOC1S6 (biogenesis of lysosomal organelles complex 1 subunit 6): IAGP from ClinVar; IAGP from OMIM; IAGP from ClinVar PMID:10610180; 4 more

Disease: Hermansky-Pudlak syndrome 9
A Hermansky-Pudlak syndrome that has material basis in homozygous mutation in the gene encoding palladin (BLOC1S6) on chromosome 15q21.
Identifier: DOID:0060547
Synonyms: HPS9
Parent terms: is a Hermansky-Pudlak syndrome
